# Post COVID neuroinflammation

Organism: Homo sapiens
Source: Harmonizome dataset WikiPathways Pathways 2024
Set type: pathway
Association: protein-pathway associations from curated pathways
Measurement: association by literature curation

Genes (23):
- IL2 (interleukin 2)
- IL1B (interleukin 1 beta)
- GFAP (glial fibrillary acidic protein)
- TLR7 (toll like receptor 7)
- IFNG (interferon gamma)
- TLR3 (toll like receptor 3)
- CCL11 (C-C motif chemokine ligand 11)
- TMPRSS2 (transmembrane serine protease 2)
- IFNA2 (interferon alpha 2)
- FURIN (furin, paired basic amino acid cleaving enzyme)
- TLR8 (toll like receptor 8)
- IL1A (interleukin 1 alpha)
- IL4 (interleukin 4)
- CXCL8 (C-X-C motif chemokine ligand 8)
- TLR4 (toll like receptor 4)
- IL18 (interleukin 18)
- IL6 (interleukin 6)
- IL12A (interleukin 12A)
- MAPK1 (mitogen-activated protein kinase 1)
- TNF (tumor necrosis factor)
- IL10 (interleukin 10)
- HMGB1 (high mobility group box 1)
- ACE2 (angiotensin converting enzyme 2)

Link: https://www.wikipathways.org/pathways/WP5485.html
